Organism: Canis lupus familiaris
Source: Gene Ontology annotations
Aspect: biological process
Evidence codes: IEA electronic annotation

Genes annotated directly (2):
- MUS81 (MUS81 structure-specific endonuclease subunit): involved in, IEA
- FIGNL1 (fidgetin like 1): involved in, IEA

GO term: osteoblast proliferation
The multiplication or reproduction of osteoblasts, resulting in the expansion of an osteoblast cell population. An osteoblast is a bone-forming cell which secretes an extracellular matrix. Hydroxyapatite crystals are then deposited into the matrix to form bone.
Identifier: GO:0033687
Parent terms: is a cell population proliferation
